Organism: Mus musculus
Source: Gene Ontology annotations (part 2 of 2)
Aspect: biological process
Further genes annotated only to more specific terms: 4823
Evidence codes: IBA biological aspect of ancestor; IDA direct assay; IEA electronic annotation; IEP expression pattern; IGI genetic interaction; IMP mutant phenotype; ISO sequence orthology; ISS sequence or structural similarity

Genes annotated directly, continued:
- Kdm6a: acts upstream of or within, IMP PMID:23028370 | involved in, IBA
- Rhox8: acts upstream of or within, IMP (occurs in Sertoli cell; occurs in testis; has input Gdf9; has input Sox9) PMID:25972016
- Trem2: acts upstream of or within, IMP PMID:30548312 | involved in, IGI with ComplexPortal:CPX-1120 (occurs in microglial cell; has input Il6; occurs in microglial cell; has input Ccl3; occurs in microglial cell) PMID:29518356
- Ascl1 (achaete-scute family bHLH transcription factor 1): acts upstream of or within, IMP PMID:16469766; IMP (occurs in oligodendrocyte; occurs in spinal cord; has input Olig2) PMID:18287202; IMP (occurs in oligodendrocyte; occurs in spinal cord; has input Nkx2-2) PMID:18287202 | involved in, IMP PMID:18094025
- Lmx1a: acts upstream of or within, IMP (has input Neurog2) PMID:17670789; IMP (has input Ascl1) PMID:17670789
- Trim63: acts upstream of or within, IMP PMID:19850579
- Tbr1: acts upstream of or within, IMP PMID:20615956
- Mir449a: acts upstream of or within, IDA PMID:19056356
- Ripply2: acts upstream of or within, IGI with Ripply1 (has input Mesp2) PMID:20346937
- Sox6: acts upstream of or within, IMP PMID:20711497
- Ptgs2os2: acts upstream of or within, IMP PMID:26034286
- Ces1g: acts upstream of or within, IMP PMID:23145182
- Plcg2: acts upstream of or within, IMP (occurs in B cell; has input Bcl2a1a) PMID:12928432; IMP (occurs in B cell; has input Bcl2) PMID:12928432
- Ulk1: involved in, IGI with Ulk2 (has input Atg13) PMID:21855797
- Irf1: acts upstream of or within, IMP (occurs in CD8-positive, alpha-beta T cell; has input Bcl2) PMID:11359801
- Insm1: involved in, IMP PMID:18094025; IEA
- Irf3: acts upstream of or within, IGI with Trex1 PMID:23160154; IGI with Irf7 PMID:23160154; IGI with Sting1 PMID:23160154; IGI with Tbk1 PMID:23160154
- App: acts upstream of or within, IDA (has input Mme) PMID:12074840; ISO | involved in, ISO
- Six1: acts upstream of or within, IGI with Six4 PMID:21884692
- Mir27b: acts upstream of or within, IMP PMID:21536891
- Dlk1: acts upstream of or within, IMP (occurs in neuron) PMID:19515692
- Mir669a-3: acts upstream of or within, IDA PMID:20708584
- Mir146: acts upstream of or within, IDA PMID:18791161; IGI with Tifab (has input Traf6) PMID:26458771
- F2: acts upstream of or within, IDA PMID:16720835
- Tmem107: acts upstream of or within, IMP (has input Sox9; has input Shh) PMID:28954202
- Dppa5a (developmental pluripotency associated 5A): acts upstream of or within, IMP (occurs in epiblast cell) PMID:16872451 | involved in, IBA
- Foxa2: acts upstream of or within, IGI with Foxa1 (occurs in dopaminergic neuron; occurs in midbrain; has input Neurog2) PMID:17596284; IGI with Foxa1 (occurs in dopaminergic neuron; occurs in midbrain; has input Nr4a2) PMID:17596284; IGI with Foxa1 (occurs in dopaminergic neuron; occurs in midbrain; has input Ddc) PMID:17596284; IGI with Foxa1 (occurs in dopaminergic neuron; occurs in midbrain; has input En1) PMID:17596284; 2 more
- Mir494: acts upstream of or within, IDA PMID:24349514
- Il10: acts upstream of or within, ISO PMID:9184696
- Edn3: acts upstream of or within, ISO PMID:22897442
- Gdnf: acts upstream of or within, ISO PMID:22897442
- Myb: acts upstream of or within, IMP (occurs in embryo; has input Bcl2) PMID:10523863; IMP PMID:19360001
- Nr4a2: acts upstream of or within, IMP (occurs in midbrain) PMID:19515692
- Id2: acts upstream of negative effect, IEP PMID:17681138
- Il2rg: acts upstream of or within, IMP (occurs in T cell; occurs in thymus; has input Bcl2) PMID:9916699
- Nhlrc1: acts upstream of or within, IMP PMID:24914213
- Epm2a: acts upstream of or within, IMP PMID:24914213; IMP PMID:27107699; IMP PMID:28063983
- Csf2: acts upstream of or within, IMP (occurs in placenta) PMID:19228596; IDA (occurs in common myeloid progenitor; occurs in bone marrow; has input Fas) PMID:9697835
- Lbh: involved in, IMP PMID:25655704
- Tspan8: acts upstream of or within, IDA PMID:27733379
- Trpc2: acts upstream of or within, IMP PMID:23637329
- Ngfr: acts upstream of or within, IMP (occurs in fibroblast; occurs in hair follicle; has input Fgfr2) PMID:10588868
- Tbl1xr1: acts upstream of or within, IMP PMID:23499424
- Trp73: acts upstream of or within, ISO PMID:18634800
- Nol3: acts upstream of or within, IMP PMID:18782777
- Fos: acts upstream of or within, IMP PMID:22284419
- Plagl1: acts upstream of or within, IGI with Rarg (has input Acan) PMID:19389355 | involved in, IEA
- Kmt2c: acts upstream of or within, IMP PMID:17021013 | involved in, IEA
- Trim44: involved in, IBA; ISO
- Ptcd2: acts upstream of or within, IMP (has input mt-Nd5) PMID:18729827; IMP (has input mt-Cytb) PMID:18729827
- Yap1: acts upstream of or within, IGI with Tead1 PMID:27288457; IGI with Tafazzin PMID:27288457
- Stx1b: involved in, IMP (has input Stxbp1; occurs in hippocampal neuron) PMID:24133272
- Mir184: acts upstream of or within, IDA PMID:18203756
- Tsku: acts upstream of or within, IMP PMID:21856951
- Col2a1: acts upstream of or within, IMP (occurs in chondrocyte; occurs in cartilage; has input Bcl2) PMID:9299161
- Dhrs7b: acts upstream of or within, IMP (has input Ppargc1a; has input Prdm16; has input Ucp1) PMID:28930673
- Mir21a: acts upstream of or within, IDA PMID:18556655
- Sart3: acts upstream of or within, ISO PMID:21447833
- Sox9: acts upstream of or within, IDA (has input Smpd3) PMID:27325675
- Nfkbia: acts upstream of or within, IMP (has input Klrb1c) PMID:21737317
- Emx2: acts upstream of or within, IMP PMID:12764040; IMP (has input Cfl1) PMID:16919471; IMP (has input Crmp1) PMID:16919471; IMP (has input Tenm4) PMID:16919471; 2 more
- Mir293 (microRNA 293): acts upstream of or within, IGI with Mir290a PMID:21573140; IGI with Mir292 PMID:21573140; IGI with Mir294 PMID:21573140; IGI with Mir295 PMID:21573140
- Htt: involved in, IMP (occurs in striatum; has input Bcl2; regulates neuron apoptotic process) PMID:21768291
- Ezh2: acts upstream of or within, IMP PMID:20798045; IMP PMID:24137001
- Mir326: acts upstream of or within, IDA PMID:19838199
- Mir124a-2: acts upstream of or within, IDA (has input Cdkn1b; has input Rest; has input Ccna2; has input Neurog2; has input Neurod1) PMID:17403776
- Rc3h1: acts upstream of or within, IDA PMID:23583643
- Hnrnpdl: involved in, IBA; ISO
- Trim38: involved in, IBA; IEA
- Mir208b: acts upstream of or within, IMP PMID:19922871; IMP PMID:24137001
- Pierce1: acts upstream of or within, IMP (has input Cdkn1a) PMID:21159655; IMP (has input Ei24) PMID:21159655; IMP (has input Pten) PMID:21159655; IMP (has input Apaf1) PMID:21159655; 2 more
- Mannr: acts upstream of or within, IMP PMID:26034286
- Cep128: acts upstream of or within, IMP PMID:35296684
- Nr2f1: acts upstream of or within, IGI with Mir140 PMID:24349493
- Cdkn2a: acts upstream of or within, IMP (occurs in myeloid cell; has input Cdkn1a) PMID:11438662; IMP (occurs in myeloid cell; has input Trp53) PMID:11438662
- Sox2: involved in, ISO; IEA
- Pou4f2: involved in, ISO; IEA
- Gnrh1: acts upstream of or within, IMP (occurs in testis) PMID:17332066
- Kdm6b: acts upstream of or within, IMP PMID:18716661 | involved in, IBA
- Rpe65: acts upstream of or within, IMP (has input Rho) PMID:11897783
- Reln: acts upstream of or within, IMP (has input Maco1) PMID:15255972
- Fgf4: acts upstream of or within, IDA PMID:19289495
- Ripply1 (ripply transcriptional repressor 1): acts upstream of or within, IGI with Ripply2 (has input Mesp2) PMID:20346937
- Mir205: acts upstream of or within, IDA PMID:20103531
- Pparg (peroxisome proliferator activated receptor gamma): acts upstream of or within, IMP PMID:24703703
- Alpk2: acts upstream of or within, ISS; ISO
- Fgf10: acts upstream of or within, IMP PMID:15958512
- Shc4: acts upstream of or within, IMP PMID:22948967
- Apba3: acts upstream of or within, IGI with Apba2 (occurs in neuron; has input Stxbp1) PMID:17167098; IGI with Apba2 (occurs in neuron; has input Apbb1) PMID:17167098; IGI with Apba2 (occurs in neuron; has input Apbb3) PMID:17167098; IGI with Apba2 (occurs in neuron; has input Apbb2) PMID:17167098; 6 more
- Atp1b1: involved in, IMP (has input Slc8a1; occurs in heart) PMID:19683723
- Foxa1: acts upstream of or within, IGI with Foxa2 (occurs in dopaminergic neuron; occurs in midbrain; has input Neurog2) PMID:17596284; IGI with Foxa2 (occurs in dopaminergic neuron; occurs in midbrain; has input Nr4a2) PMID:17596284; IGI with Foxa2 (occurs in dopaminergic neuron; occurs in midbrain; has input Ddc) PMID:17596284; IGI with Foxa2 (occurs in dopaminergic neuron; occurs in midbrain; has input En1) PMID:17596284; 2 more
- Lrrk2: acts upstream of or within, IMP PMID:24427314 | involved in, IEA
- Stk40: acts upstream of or within, IMP PMID:23293024
- Atf5: acts upstream of or within, IMP PMID:23090999
- Dmd: acts upstream of or within, IMP PMID:22000014
- Irs1: acts upstream of or within, IMP (occurs in adipocyte; has input Lipe) PMID:11375348
- Rest: acts upstream of or within, IDA PMID:29024663
- Tifab: acts upstream of or within, IGI with Mir146 (has input Traf6) PMID:26458771
- Comp: acts upstream of or within, IMP PMID:22006726; IMP PMID:27498005
- Map3k4: acts upstream of or within, IMP PMID:19289495
- Il3: acts upstream of or within, IDA (occurs in common myeloid progenitor; occurs in bone marrow; has input Fas) PMID:9697835
- Ccn3: acts upstream of or within, ISO PMID:18597638
- Mkx: acts upstream of or within, IMP PMID:20498044
- Slx: acts upstream of or within, IGI with Slxl1 PMID:23028340; IGI with Sly PMID:23028340
- Klf15: acts upstream of or within, IMP (occurs in heart) PMID:31582141 | involved in, IMP PMID:17438289
- Sohlh1: acts upstream of or within, IMP (occurs in ovary) PMID:18753606
- Rbpj: acts upstream of or within, IMP (has input Hes5) PMID:9102301; IMP (has input Ascl1) PMID:9102301
- Tmtc3: acts upstream of or within, IMP PMID:21956870
- Zbtb7b: acts upstream of or within, IMP PMID:23034280
- Mecp2: acts upstream of or within, IDA PMID:18203756
- Mir9-3: acts upstream of or within, IGI with Mir9-1 PMID:18842901; IGI with Mir9-2 PMID:18842901
- Cdh1 (cadherin 1): involved in, ISS; ISO
- Cyp1a2 (cytochrome P450, family 1, subfamily a, polypeptide 2): acts upstream of or within, IMP PMID:12438513
- Mir669a-2: acts upstream of or within, IDA PMID:20708584
- Pik3ca: acts upstream of or within, IMP PMID:17475835

Genes annotated directly: involved in, IEA (102):
- Mepce (methylphosphate capping enzyme)
- Kmt2e (lysine (K)-specific methyltransferase 2E)
- Mettl23 (methyltransferase like 23)
- Rora (RAR-related orphan receptor alpha)
- Mir466c-1 (microRNA 466c-1)
- Srcap (Snf2-related CREBBP activator protein)
- Dnmt3a (DNA methyltransferase 3A)
- Exosc3 (exosome component 3)
- Relb (Relb proto-oncogene, NFKB subunit)
- Mdfi (MyoD family inhibitor)
- Tet1 (tet methylcytosine dioxygenase 1)
- Ankrd2 (ankyrin repeat domain 2)
- Zfp879 (zinc finger protein 879)
- Jmjd4 (jumonji domain containing 4)
- Tet3 (tet methylcytosine dioxygenase 3)
- Tnfrsf1a (tumor necrosis factor receptor superfamily, member 1a)
- Pcgf5 (polycomb group ring finger 5)
- Mc1r (melanocortin 1 receptor)
- Kdm8 (lysine (K)-specific demethylase 8)
- Zbtb16 (zinc finger and BTB domain containing 16)
- Snip1 (Smad nuclear interacting protein 1)
- Stk3 (serine/threonine kinase 3)
- Hnrnpu (heterogeneous nuclear ribonucleoprotein U)
- Atm (ataxia telangiectasia mutated)
- Plag1
- Rnasel (ribonuclease L (2', 5'-oligoisoadenylate synthetase-dependent))
- Ttc21b (tetratricopeptide repeat domain 21B)
- Wnt3 (WNT family member 3)
- Uaca (uveal autoantigen with coiled-coil domains and ankyrin repeats)
- Mir466b-3 (microRNA 466b-3)
- Zfp958 (zinc finger protein 958)
- Usp16 (ubiquitin specific peptidase 16)
- Rock1 (Rho-associated coiled-coil containing protein kinase 1)
- Tshz3 (teashirt zinc finger family member 3)
- Pdgfb (platelet derived growth factor subunit B)
- Zfp1004 (zinc finger protein 1004)
- Bap1 (Brca1 associated protein 1)
- Aff4 (AF4/FMR2 family, member 4)
- Eif1b (eukaryotic translation initiation factor 1B)
- Kat2a (K(lysine) acetyltransferase 2A)
- Aff1 (AF4/FMR2 family, member 1)
- Nucleolin (nucleolin multifunctional protein)
- Dot1l (DOT1 like histone lysine methyltransferase)
- Il23a (interleukin 23, alpha subunit p19)
- Trim32 (tripartite motif-containing 32)
- Dnmt3b (DNA methyltransferase 3B)
- Zfp345 (zinc finger protein 345)
- Rorb (RAR-related orphan receptor beta)
- Pias4 (protein inhibitor of activated STAT 4)
- Rorc (RAR-related orphan receptor gamma)
- Bmi1 (Bmi1 proto-oncogene, polycomb ring finger)
- Notch4 (notch 4)
- Mir466b-8 (microRNA 466b-8)
- Srpk2 (serine/arginine-rich protein specific kinase 2)
- Pkp3 (plakophilin 3)
- Insr (insulin receptor)
- Tshz1 (teashirt zinc finger family member 1)
- Rbm39 (RNA binding motif protein 39)
- Mir466p (microRNA 466p)
- Nfkb1
- Acvr1b (activin A receptor, type 1B)
- Tfdp1 (transcription factor Dp 1)
- Mdfic2 (MyoD family inhibitor domain containing 2)
- Ddx21 (DExD box helicase 21)
- Drd3 (dopamine receptor D3)
- Mir466b-2 (microRNA 466b-2)
- Tnrc6c (trinucleotide repeat containing 6c)
- Ash2l (ASH2 like histone lysine methyltransferase complex subunit)
- Txk (TXK tyrosine kinase)
- Irak1 (interleukin-1 receptor-associated kinase 1)
- Sri (sorcin)
- Bend6 (BEN domain containing 6)
- Upf1 (UPF1 RNA helicase and ATPase)
- Ripk3 (receptor-interacting serine-threonine kinase 3)
- Nfkbil1
- Exosc10 (exosome component 10)
- Cd40lg (CD40 ligand)
- Cul3 (cullin 3)
- Fgfr4 (fibroblast growth factor receptor 4)
- Eif1 (eukaryotic translation initiation factor 1)
- Nipbl (NIPBL cohesin loading factor)
- Mdfic (MyoD family inhibitor domain containing)
- AI854703 (expressed sequence AI854703)
- Pasd1 (PAS domain containing repressor 1)
- Tfdp2 (transcription factor Dp 2)
- Pkd1 (polycystin 1, transient receptor potential channel interacting)
- Prmt6 (protein arginine N-methyltransferase 6)
- Wnt3a (WNT family member 3A)
- Aff3 (AF4/FMR2 family, member 3)
- Pcbp4 (poly(rC) binding protein 4)
- Tet2 (tet methylcytosine dioxygenase 2)
- Lrpprc (leucine-rich PPR-motif containing)
- Jag1 (jagged 1)
- Ttc5 (tetratricopeptide repeat domain 5)
- Tarbp2 (TARBP2, RISC loading complex RNA binding subunit)
- Mir466b-1 (microRNA 466b-1)
- Cd40 (CD40 antigen)
- Met (met proto-oncogene, receptor tyrosine kinase)
- Rbl1 (RB transcriptional corepressor like 1)
- Kat2b (K(lysine) acetyltransferase 2B)
- Sav1 (salvador family WW domain containing 1)
- Zfp101 (zinc finger protein 101)

Genes annotated directly: involved in, IBA (53):
- Adnp2 (ADNP homeobox 2)
- Ankra2 (ankyrin repeat family A member 2)
- C1d (C1D nuclear receptor co-repressor)
- Cggbp1 (CGG triplet repeat binding protein 1)
- Chd6 (chromodomain helicase DNA binding protein 6)
- Chd7 (chromodomain helicase DNA binding protein 7)
- Crip1 (cysteine-rich protein 1)
- Dhh (desert hedgehog)
- Hmg20a (high mobility group 20A)
- Hmg20b (high mobility group 20B)
- Hnrnpd (heterogeneous nuclear ribonucleoprotein D)
- Ihh (Indian hedgehog)
- Jarid2 (jumonji and AT-rich interaction domain containing 2)
- Kdm4a (lysine (K)-specific demethylase 4A)
- Kdm4b (lysine (K)-specific demethylase 4B)
- Kdm4d (lysine (K)-specific demethylase 4D)
- Mefv (Mediterranean fever)
- Nfkbid
- Nfkbiz
- Nkapl (NFKB activating protein-like)
- Prdm12 (PR domain containing 12)
- Prdm13 (PR domain containing 13)
- Prdm15 (PR domain containing 15)
- Prdm4 (PR domain containing 4)
- Prdm6 (PR domain containing 6)
- Prdm9 (PR domain containing 9)
- Rfpl4 (ret finger protein-like 4)
- Tardbp (TAR DNA binding protein)
- Tob1 (transducer of ErbB-2.1)
- Trim11 (tripartite motif-containing 11)
- Trim12a (tripartite motif-containing 12A)
- Trim12c (tripartite motif-containing 12C)
- Trim17 (tripartite motif-containing 17)
- Trim21 (tripartite motif-containing 21)
- Trim30a (tripartite motif-containing 30A)
- Trim30b (tripartite motif-containing 30B)
- Trim30c (tripartite motif-containing 30C)
- Trim30d (tripartite motif-containing 30D)
- Trim34a (tripartite motif-containing 34A)
- Trim34b (tripartite motif-containing 34B)
- Trim39 (tripartite motif-containing 39)
- Trim43a (tripartite motif-containing 43A)
- Trim43b (tripartite motif-containing 43B)
- Trim43c (tripartite motif-containing 43C)
- Trim5 (tripartite motif-containing 5)
- Trim58 (tripartite motif-containing 58)
- Trim6 (tripartite motif-containing 6)
- Trim60 (tripartite motif-containing 60)
- Trim68 (tripartite motif-containing 68)
- Trim75 (tripartite motif-containing 75)
- Ybx1 (Y box protein 1)
- Ybx2 (Y box protein 2)
- Ybx3 (Y box protein 3)

Genes annotated directly: involved in, ISS; IEA; ISO (5):
- Ro60 (Ro60, Y RNA binding protein)
- Stx3 (syntaxin 3)
- Zfp36l1 (zinc finger protein 36, C3H type-like 1)
- Nell1 (NEL-like 1)
- Atraid (all-trans retinoic acid induced differentiation factor)

Genes annotated directly: involved in, ISO (9):
Ahr Daxx Foxp1 Grp Pin1 Pin1rt1 Prmt5 Sirpa Sort1

Genes annotated directly: involved in, IEA; ISO (10):
Ciao3 Stox1 Psen1 Hif1a Tapbp Zc3h12a Igf1 Gnb3 Cdk4 Cdk6

GO term: regulation of gene expression
Any process that modulates the frequency, rate or extent of gene expression. Gene expression is the process in which a gene's coding sequence is converted into a mature gene product (protein or RNA).
Identifier: GO:0010468
Parent terms: is a regulation of macromolecule biosynthetic process
Regulates: regulates gene expression
Child terms with annotated genes: regulation of cytokine production (906); pre-B cell allelic exclusion (4); regulation of production of molecular mediator of immune response (184); regulation of DNA-templated transcription (3189); post-transcriptional regulation of gene expression (883); positive regulation of gene expression (1407); negative regulation of gene expression (1528); signal transduction involved in regulation of gene expression (36); regulation of heterochromatin formation (14); circadian regulation of gene expression (71); epigenetic regulation of gene expression (308); regulation of RNA splicing (195); regulation of post-transcriptional gene silencing (37); regulation of gene silencing by regulatory ncRNA (41); regulation of mRNA catabolic process (216); regulation of mitochondrial gene expression (37); regulation of oxytocin production (1); maternal-to-zygotic transition of gene expression (9); negative regulation of transcription initiation-coupled chromatin remodeling (3); regulation of protein maturation (70); regulation of rRNA processing (16); regulation of tRNA processing (2)
